# Amphetamine-Related Disorders

Organism: Homo sapiens
Source: Harmonizome dataset CTD Gene-Disease Associations
Set type: disease
Association: gene-disease associations by manual literature curation
Measurement: association by literature curation

Genes (91):
ARRB2 CUBN SH3RF3 GDNF EPHX1 CSMD1 GSTM1 AKT1 PSD3 BDNF MAP2K5 PRDM2 GSTP1 GABRG2 RALY POU5F1 CENPCP1 NRG1 GRM2 SGCZ PDYN PROKR2 ZNF385D USP48 ACSL6
AK5 OPRM1 LINGO2 MYO5B PDE4B CCHCR1 HTR3A GSTT1 SLC6A3 SLC6A4 SLC6A9 HTR6 PDE6C PCOLCE2 ACHE SNCA PDE4D DRD4 DRD1 DRD3 DRD2 ZNF423 SERPINA5 COMT NPY1R
RELA ADORA2A HTR1B AOAH CYP2D6 RAPGEF5 ASTN2 FKBP15 MTARC2 MTARC1 CDH13 FOS SMYD3 PLAT PRKG1 PICK1 HS3ST4 DCSTAMP NOS1 TRPM3 FHIT RGS17 LARGE1 CD55 COL28A1
NPY TH CNR1 ARC EGR1 PENK FOSB MAOB HTR2A MAPK1 CRH CREB1 HOMER1 SOD1 PRL SLC18A2

Link: http://ctdbase.org/detail.go?type=disease&acc=MESH:D019969
